microRNA set: spermidine metabolic process (GO:0008216)
Species: Mus musculus
Database: miEAA, GO Annotations indirect mature

microRNAs (1):
mmu-miR-541-5p
